Organism: Homo sapiens
Source: miEAA, GO Annotations indirect mature

microRNAs (7):
hsa-let-7b-5p, hsa-miR-124-3p, hsa-miR-148b-3p, hsa-miR-191-5p, hsa-miR-30e-5p, hsa-miR-34a-5p, hsa-miR-373-3p

microRNA set: D-ribose metabolic process (GO:0006014)
